GO term: proximal dendrite
Species: Drosophila melanogaster
Database: Gene Ontology annotations
Description: The dendrite of the dendritic tree that is closest to the neuronal cell body (the soma).
Identifier: GO:1990635
Parent terms: is a dendrite
Aspect: cellular component
Evidence codes: IDA direct assay

Genes annotated directly (2):
- shrb (shrub): located in, IDA PMID:25676218
- Trpgamma (Transient receptor potential cation channel gamma): located in, IDA PMID:26028119
